Relations of Homo sapiens ZNF252P-AS1 in curated interaction databases, through Pathway Commons

ZNF252P-AS1 interacts with AKAP9 (BioGRID) [PMID 33961781]; AP5B1 (BioGRID) [PMID 33961781]; ARAP3 (BioGRID) [PMID 33961781]; ARHGAP4 (BioGRID) [PMID 33961781]; ASCC3 (BioGRID) [PMID 33961781]; CELSR2 (BioGRID) [PMID 33961781]; ESRP2 (BioGRID) [PMID 33961781]; FANCA (BioGRID) [PMID 33961781]; FBXO11 (BioGRID) [PMID 33961781]; FBXO7 (BioGRID) [PMID 33961781]; HPS3 (BioGRID) [PMID 33961781]; INPP4B (BioGRID) [PMID 33961781]; KNTC1 (BioGRID) [PMID 33961781]; MOCS3 (BioGRID) [PMID 33961781]; N4BP2L2 (BioGRID) [PMID 33961781]; NCDN (BioGRID) [PMID 33961781]; PLEKHG4 (BioGRID) [PMID 33961781]; RECQL4 (BioGRID) [PMID 33961781]; RGL3 (BioGRID) [PMID 33961781]; RLIM (BioGRID) [PMID 33961781]; SIRT2 (BioGRID) [PMID 33961781]; THBS1 (BioGRID) [PMID 33961781]; TRAPPC10 (BioGRID) [PMID 33961781]; VCPIP1 (BioGRID) [PMID 33961781]; VPS13B (BioGRID) [PMID 33961781].
ZNF252P-AS1 interacts with VPS13C (BioGRID) [PMID 33961781].